Transcription factor: BHLHE40 (basic helix-loop-helix family member e40) (part 2 of 6)
Species: Homo sapiens
Database: UniBind robust binding sites
Method: ChIP-seq peaks with a well-placed motif match, within 1000 bases of a transcription start site; from most of the collection's experiments

Genes with a site, most supported first, continued:
KLF13 FMN1 LOC105370759 AVEN SLC12A6 NOP10 NUTM1 GOLGA8A DPH6 DPH6-DT MEIS2 AC078909.1 SPRED1 RASGRP1 GPR176 GPR176-DT BUB1B GCHFR VPS18 INO80 LOC105370791 TP53BP1 MAP1A FRMD5 B2M
PATL2 SORD COXFA4L3 BLOC1S6 ENSG00000260170 AC090527.3 LOC105370802 DUT DUT-AS1 SLC27A2 USP8 TIPE3 DMXL2 ATOSA ENSG00000287500 ONECUT1 POLR2M RNF111 CCNB2 BNIP2 ENSG00000259238 USP3-AS1 PPIB TRIP4 CLPX
PARP16 DENND4A TIPIN MAP2K1 RNU6-1 CLN6 ENSG00000260007 FEM1B ENSG00000260657 KIF23 KIF23-AS1 PKM PARP6 ARIH1 ENSG00000261423 ADPGK AC090826.2 SEMA7A ENSG00000275527 ULK3 MPI RPP25 SIN3A LOC101929408 UBE2Q2
ETFA HMG20A PEAK1 IDH3A PSMA4 ZFAND6 EFL1 SAXO2 SNHG21 AC105339.6 WHAMM BTBD1 MIR4515 ZSCAN2 PDE8A DET1 ENSG00000173867 POLG POLG-DT MESP1 AP3S2 ZNF710 GDPGP1 CIB1 ENSG00000284626
HDDC3 UNC45A ENSG00000259424 IGF1R MEF2A CHSY1 SELENOS SNRPA1 SNRPA1-DT POLR3K SNRNP25 RHBDF1 NPRL3 FAM234A WFIKKN1 STUB1 STUB1-DT CIAO3 RPUSD1 CHTF18 LMF1 UNKL SPSB3 NUBP2 RPS2
ENSG00000255198 ENSG00000255513 SNORA78 TBL3 ENSG00000277602 GFER NHERF2 NTHL1 TSC2 PKD1 MIR3180-5 PGP ATP6V0C ENSG00000259784 KCTD5 ENSG00000279901 LOC101929566 FLYWCH2 CLDN9 HCFC1R1 THOC6 LOC124900372 ZNF174 ZSCAN32 TRAP1
PAM16 UBALD1 ZNF500 DEXI RSL1D1 ENSG00000263307 GSPT1 CPPED1 PARN PDXDC1 NTAN1 AC026401.2 ENSG00000260430 SYT17 GDE1 KNOP1 IQCK REXO5 ERI2 ENSG00000283421 POLR3E PALB2 DCTN5 SH2B1 AC133550.3
ENSG00000205534 ENSG00000279583 QPRT KIF22 ALDOA AC093512.1 ZNF771 ZNF768 ENSG00000278922 ENSG00000288983 SRCAP SRCAP-AS1 ENSG00000280211 MIR762HG MIR4519 ZNF668 BCKDK PRSS8 ZNF843 VPS35 ORC6 HDIP1 ABCC12 SIAH1 NLRC5
PSME3IP1 RSPRY1 ARL2BP CCDC102A USB1 ZNF319 CFAP20 ENSG00000260927 SETD6 ENSG00000289004 GOT2 ENSG00000245768 BEAN1 TK2 CKLF CKLF-CMTM1 NAE1 CIAO2B CES2 B3GNT9 TRADD HSF4 NOL3 ATP6V0D1 ATP6V0D1-DT
ACD PARD6A GFOD2 TSNAXIP1 RANBP10 THAP11 NFATC3 SLC7A6 SLC7A6OS PRMT7 UTP4 CHTF8 DERPC DDX19A DDX19A-DT ST3GAL2 ZNF19 MLKL ZFP1 GCSH ENSG00000260643 ENSG00000284512 CMIP AC099524.1 TAF1C
KLHL36 CLMB ENSG00000260498 SLC7A5 ENSG00000224888 APRT ACSF3 LINC00304 SLC22A31 ZNF778-DT ENSG00000197912 CHMP1A SPATA33 TLCD3A GEMIN4 DBIL5P TIMM22 CRK INPP5K PITPNA-AS1 MIR212 TSR1 ENSG00000289388 CTNS SHPK
ENSG00000262304 EMC6 TAX1BP3 GGT6 ARRB2 MED11 AC091153.4 CXCL16 ZMYND15 MINK1 SPAG7 ZNF232 ZNF232-AS1 SLC16A13 EIF5A DNAH2 BORCS6 PFAS RANGRF MYH10 ELAC2 COX10 COX10-DT ADORA2B ENSG00000239203
COPS3 PEMT AC020558.1 SREBF1 DRC3 TOM1L2 GID4 ATPAF2 SMCR8 TOP3A PRPSAP2 ENSG00000289213 NATD1 MAP2K3 NLK SARM1 ALDOC AC010761.2 TRAF4 FLOT2 AC024267.6 AC104564.4 SSH2 EFCAB5 NSRP1
AC104984.2 hsa-mir-423 MIR423 MIR3184 MIR193A AC003101.2 COPRS UTP6 RHOT1 LNCMB1 LIG3 RFFL RAD51D PEX12 LOC105371749 ACACA TADA2A PSMB3 RPL23 SNORA21 LASP1 PLXDC1 IKZF3 TOP2A EIF1
CNP STAT5B MLX CNTD1 COA3 BECN1 MIR6781 AARSD1 IFI35 ARL4D DUSP3 HDAC5 ATXN7L3 MAP3K14 ENSG00000267446 MAPT GOSR2 ENSG00000261886 ENSG00000262633 TBKBP1 SCRN2 PNPO ENSG00000234494 NFE2L1 NFE2L1-DT
ATP5MC1 UBE2Z ENSG00000248278 SNF8 ENSG00000289021 FAM117A H1-9P XYLT2 MRPL27 EME1 ACSF2 TOB1 TOB1-AS1 NME1-NME2 NME1 NME2 MBTD1 AKAP1 AKAP1-DT MSI2 ENSG00000286732 SRSF1 ENSG00000266086 ENSG00000279069 PPM1E
TRIM37 LOC124904039 MED13 ENSG00000289293 SMARCD2 SNORD104 SNHG25 SNORA50C ENSG00000281311 DDX5 CEP95 AMZ2P1 C17orf58 ENSG00000237854 LOC124904048 ENSG00000291214 AC005332.1 SLC39A11 TTYH2 MGC16275 NAT9 SLC38A12 NUP85 MRPS7 GGA3
MIF4GD MIF4GD-DT TMEM94 CASKIN2 TSEN54 UNK MIR4738 UNC13D FBF1 PRPSAP1 JMJD6 METTL23 RN7SL454P CBX8 AC100791.1 SLC26A11 SGSH CHMP6 CEP131 HGS ARL16 AC139530.1 ENSG00000262660 MRPL12 ANAPC11
ALYREF PYCR1 LRRC45 CENPX FASN SLC16A3 MIR6787 CSNK1D ENSG00000287737 AC132872.1 LINC01970 SECTM1 FOXK2 WDR45B ENSG00000279613 RAB40B ENSG00000289945 USP14 THOC1 ENSG00000263884 ENOSF1 NDC80 METTL4 SMCHD1 CBX3P2
AP002478.2 LINC00667 ENSG00000264575 AP001496.2 ZBTB14 PTPRM RALBP1 PRELID3A SPIRE1 PSMG2 SEH1L SLC35D4 TAF4B ZNF24 FHOD3 TPGS2 KIAA1328 DYM ME2 POLI ENSG00000277324 MALT1 MALT1-AS1 SEC11C ZCCHC2
AC064801.1 BCL2 VPS4B TIMM21 FBXO15 CNDP2 AC015819.2 PTGR3 ENSG00000266256 ZNF236 ZNF236-DT ATP9B CTDP1 CTDP1-DT AC068473.5 TXNL4A ADNP2 TPGS1 ENSG00000266933 RNF126 AC004156.1 FSTL3 ARID3A WDR18 ARHGAP45
CBARP ENSG00000267778 RPS15 C19orf25 MBD3 TCF3 CSNK1G2 OAZ1 ENSG00000273734 SPPL2B LSM7 GADD45B TLE5 NFIC HMG20B PIP5K1C APBA3 MRPL54 ZBTB7A MAP2K2 SH3GL1 CHAF1A UBXN6 TIPE1 MYDGF
FEM1A KDM4B PTPRS SAFB2 SAFB RPL36 HSD11B1L MICOS13 DUS3L ENSG00000289543 RANBP3 RANBP3-DT CLPP AC011491.3 INSR MCOLN1 TIMM44 AC010336.8 CD320 ANGPTL4 HNRNPM ENSG00000279827 OLFM2 EIF3G S1PR2
RAVER1 AC114271.1 PDE4A CDKN2D QTRT1 TMED1 C19orf38 SMARCA4 LDLR ZNF653 ENSG00000267477 ELOF1 ACP5 ZNF491 AC008543.5 DHPS ENSG00000285589 PRDX2 THSD8 RTBDN-AS1 GCDH NFIX TRMT1 ENSG00000267519 MISP3
ENSG00000141858 ADGRE5 DNAJB1 TPM4 ENSG00000279198 RAB8A EPS15L1 ENSG00000289330 MED26 ENSG00000141979 AC010319.5 SLC27A1 PGLS PGLS-DT COLGALT1 RPL18A CCDC124 ARRDC2 IL12RB1 MAST3 RAB3A JUND MIR3188 GDF15 SSBP4
ISYNA1 KXD1 REX1BD KLHL26 UPF1 COPE DDX49 TMEM161A ZNF429 LINC00662 LINC02987 CEP89 FAAP24 KCTD15 PDCD2L HPN DMKN HAUS5 HAUS5-DT ZNF146 ZNF565 ZNF566 ZNF566-AS1 ZNF573 ENSG00000267422
SIPA1L3 WDR87 DPF1 YIF1B CATSPERG TSLIG3C GMFG DYRK1B FBL COQ8B SNRPA ACTMAP CCDC97 LOC105372401 TMEM91 CIC ENSG00000230558 ZNF180 BCL3 NECTIN2 GEMIN7 ENSG00000267348 PPP1R37 NKPD1 ERCC2
FOSB OPA3 PPP5C ENSG00000279161 ARHGAP35 CCDC9 AC008532.1 BICRA BICRA-AS2 NOP53 SAXO3 SNRNP70 PIH1D1 ALDH16A1 FLT3LG ENSG00000273189 RPL13A RPS11 SNORD35B SCAF1 BCL2L12 IRF3 LOC105372435 PTOV1 PTOV1-AS1
PNKP AKT1S1 IL4I1 ATF5 NUP62 VRK3 ZNF473 C19orf48P KLKP1 ENSG00000267905 ETFB AC008750.5 PPP2R1A ZNF766 ZNF331 MYADM ENSG00000228323 LENG1 TSEN34 RPS9 AC245052.1 RDH13 ENSG00000267110 ZNF628 ENSG00000269859
ZNF581 ZNF580 CCDC106 ZSCAN5A AC006116.9 ZNF542P ZNF543 ZNF17 ZNF419 ENSG00000268107 ZNF587B ZNF544 ENSG00000283515 ERVK3-1 ZSCAN22 LOC105372480 ZNF497 ENSG00000252211 ENSG00000268230 ENSG00000269054 LINC02560 ZNF324 SLC27A5 AC012313.9 TMEM18
ADI1 LOC124907725 ENSG00000289136 RNF144A ENSG00000236008 ID2-AS1 AC093904.1 LOC105373418 GRHL1 LOC105373422 LPIN1 DDX1 SMC6 GEN1 SDC1 HS1BP3-IT1 AC012506.2 FAM228B PFN4 ENSG00000276087 ITSN2 NCOA1 DNAJC27 DNAJC27-AS1 DTNB
ASXL2 CENPA SLC5A6 ATRAID CAD PPM1G IFT172 BABAM2 RBKS LOC100505774 PPP1CB TRMT61B MEMO1 SPAST RASGRP3 FEZ2 STRN SULT6B1 CEBPZOS THUMPD2 EML4 EML4-AS1 AC010883.3 ZFP36L2 PRKCE
EPAS1 SOCS5 ENSG00000222005 PPP1R21 ENSG00000272663 ACYP2 ENSG00000289065 MTIF2 PNPT1 CCDC85A VRK2 AC068193.1 BCL11A REL REL-DT AHSA2P USP34 USP34-DT XPO1 B3GNT2 EHBP1 OTX1 MDH1 WDPCP LGALSL
ENSG00000223935 PPP3R1 AC017083.1 NAGK AC007881.3 CYP26B1 RAB11FIP5 AC010913.1 SMYD5 FBXO41 DUSP11 DCTN1 INO80B INO80B-WBP1 DOK1 HK2 LINC01291 MRPL19 USP39 ST3GAL5 IMMT AC009309.1 RNU2-63P LOC105374852 ZNF892
ENSG00000289370 TMEM127 CIAO1 NEURL3 CNNM4 TMEM131 TSGA10 LIPT1 ENSG00000273155 RNF149 MIR5696 SLC9A2 MRPS9 MRPS9-AS2 TGFBRAP1 RANBP2 CCDC138 MTLN CHCHD5 CKAP2L CCDC93 ENSG00000279227 STEAP3 TSN MAP3K2
MAP3K2-DT SFT2D3 WDR33 CCNT2 ENSG00000224043 UBXN4 LCT-AS1 DARS1 DARS1-AS1 ACVR2A EPC2 TTC21B STK39 CERS6 ENSG00000213160 SSB DCAF17 METTL8 SLC25A12 METAP1D SP3 SP9 GPR155 ENSG00000226853 ATP5MC3
HNRNPA3 AC079305.3 MIR4444-1 NFE2L2 AC079305.1 IFT70A ITPRID2 ENSG00000260742 DNAJC10 WDR75 ENSG00000288866 PMS1 ORMDL1 HIBCH NEMP2 NEMP2-DT STAT4-AS1 STK17B HSPD1 HSPE1 HSPE1-MOB4 FTCDNL1 AOX1 CLK1 CFLAR
ICA1L RAPH1 FASTKD2 MDH1B IKZF2 AC079610.1 ATIC PECR TMEM169 DIRC3 CTDSP1 TTLL4 ANKZF1 ATG9A TUBA4A TUBA4B MIR153-1 DNPEP DNPEP-AS1 GMPPA AC053503.5 EPHA4 MRPL44 ENSG00000224826 MFF
MFF-DT LOC124907995 TRIP12 FBXO36 NUCLEOLIN MIR1244-1 DIS3L2 ATG16L1 RAB17 RAB17-DT HES6 ASB1 AC016999.1 CAPN10 CAPN10-DT HDLBP SEPTIN2 STK25 ENSG00000289555 ATG4B THAP4 DTYMK AL034548.1 SRXN1 MIR6869
FKBP1A ENSG00000274322 PCED1A VPS16 PTPRA LZTS3 ENSG00000289183 DDRGK1 CDC25B CENPB ENSG00000274949 RNF24 RASSF2 CDS2 PCNA GPCPD1 TRMT6 MCM8 ENSG00000286235 MKKS SNRPB2 AL034428.1 SMIM26 ENSG00000284776 LINC00652
LCDR RALGAPA2 XRN2 AL117332.1 APMAP AL035661.2 ACSS1 LOC284798 PYGB NINL NANP ZNF337-AS1 HM13 ENSG00000289875 DUSP15 TM9SF4 MAPRE1 RALY RALY-AS1 TP53INP2 MYH7B GSS ENSG00000235214 EIF6 UQCC1
AL035420.1 NORAD EPB41L1 AAR2 DLGAP4 DSN1 RBL1 AL136172.1 AL034422.1 SRC RALGAPB ACTR5 DHX35 ENSG00000261431 AL023803.3 PLCG1 PLCG1-AS1 ZHX3 SRSF6 ENSG00000288000 MYBL2 TTPAL TOMM34 STK4 STK4-DT
SDC4 NCOA3 PREX1 CSE1L CSE1L-DT RNF114 SNAI1 UBE2V1 PEDS1 PEDS1-UBE2V1 PARD6B BCAS4 RTF2 RAE1 ATP5F1E ENSG00000289837 PPP1R3D FAM217B MRGBP MIR124-3 BIRC7 NKAIN4 ARFGAP1 EEF1A2 RTEL1
TCEA2 OPRL1 RGS19 BTG3 MRPL39 HEMK2 RWDD2B USP16 CCT8 SOD1 ENSG00000234509 URB1 ENSG00000256073 PAXBP1 EPCIP-AS1 IFNAR1 ENSG00000289238 TMEM50B GART SON ENSG00000237945 ATP5PO RCAN1 ENSG00000288711 LINC01426
SETD4 ENSG00000236677 CBR3-AS1 HLCS HLCS-AS1 TTC3 PIGP BRWD1 ENSG00000255568 HMGN1 AP001619.1 PRDM15 C2CD2 WDR4 PKNOX1 HSF2BP RRP1B RRP1 AATBC ENSG00000288593 PFKL CFAP410 AP001062.2 UBE2G2 ENSG00000236519
SUMO3 ITGB2 SLX9 LINC01547 ADARB1 SSR4P1 COL6A1 C21orf58 PCNT HDHD5 HDHD5-AS1 LINC00528 PEX26 AC016027.1 ENSG00000288683 DGCR2 ENSG00000260924 ENSG00000289481 SEPTIN5 GNB1L RTL10 ENSG00000289960 ZDHHC8 DGCR6L AC007663.3
KLHL22 LZTR1 AC002470.1 THAP7 THAP7-AS1 SDF2L1 ENSG00000284630 ZNF280B GNAZ SMARCB1 MIF CABIN1 ADORA2A LRP5L PITPNB TTC28-AS1 ENSG00000277460 XBP1 Z93930.2 TCN2 RNF185 MIR3928 EIF4ENIF1 AL096701.4 SFI1
YWHAH YWHAH-AS1 RASD2 RBFOX2 Z95114.4 TST ENSG00000235237 CARD10 MAFF CSNK1E KCNJ4 JOSD1 GTPBP1 SUN2 RPL3 SNORD43 TAB1 ATF4 SACK1F TNRC6B ENSG00000261202 SGSM3 ST13 XPNPEP3 RBX1
POLR3H DESI1 XRCC6 SNU13 C22orf46P SHISA8 SMDT1 NDUFA6 NDUFA6-DT AL021878.2 ARFGAP3 PACSIN2 BIK MCAT PNPLA3 PRR5 PRR5-ARHGAP8 AL008718.2 SIRAL2 PPARA TRMU TBC1D22A TRCR1 ZBED4 PIM3
MIR6821 TUBGCP6 ENSG00000288871 SCO2 CHKB CHKB-DT ARSA ENSG00000289244 TRNT1 CRBN SETMAR ENSG00000144455 ITPR1 ITPR1-DT JAGN1 VHL VGLL4 TAMM41 TSEN2 CHCHD4 TMEM43 XPC LSM3 SLC6A6 SH3BP5
BTD RPL15 AZI2 ZCWPW2 ENSG00000283563 TGFBR2 STT3B ENSG00000288926 GLB1 TMPPE CRTAP FBXL2 LOC124909362 GOLGA4 CTDSPL ITGA9-AS1 ACAA1 ACVR2B EXOG SCN5A AC092053.2 CSRNP1 MYRIP ENSG00000223797 RPL14
ULK4 SS18L2 SEC22C ENSG00000289558 HIGD1A ENSG00000280571 SNRK TCAIM AC104187.1 ZNF852 TMEM42 MIR564 EXOSC7 ZDHHC3 SACM1L ENSG00000230530 KIF9 KLHL18 CSPG5 SMARCC1 UCN2 DALRD3 CCDC71 KLHDC8B RHOA
TCTA ENSG00000290318 APEH RBM6 RBM5 LINC03143 HEMK1 CISH MAPKAPK3 RBM15B RAD54L2 ABHD14B ENSG00000272762 ACY1 DUSP7 TWF2 PPM1M PHF7 BAP1 UQCC5 SFMBT1 ENSG00000280417 AC097015.1 TKT DCP1A
APPL1 HESX1 ENSG00000174840 AC092418.2 ARF4 ENSG00000272146 DENND6A DENND6A-DT PXK KCTD6 AC116036.2 FOXP1 ENSG00000270562 ENSG00000163602 PPP4R2 CPOX NXPE3 ATP6V1A NAA50 B4GALT4 POGLUT1 PDIA5 UMPS ENSG00000288713 ITGB5
ZXDC PLXNA1 PODXL2 ENSG00000285600 SEC61A1 RUVBL1 EEFSEC RPN1 ISY1 ISY1-RAB43 ENSG00000288996 H1-10 ENSG00000206417 PLXND1 NPHP3 NPHP3-AS1 NPHP3-ACAD11 PCCB STAG1 NCK1 NCK1-DT TRPC1 AC072028.1 DIPK2A TSC22D2
SIAH2 ENSG00000289005 MBNL1 RAP2B AC117394.2 ENSG00000289885 DHX36 SLC33A1 ENSG00000284952 LOC105374174 SSR3 TIPARP LINC00886 GFM1 IL12A KPNA4 KRT8P12 GOLIM4 PHC3 ZMAT3 ZNF639 SNHG33 KLHL24 ABCF3 FAM131A
MAGEF1 LOC107986163 VPS8 C3orf70 TMEM41A TMEM41A-DT SENP2 TRA2B LPP LPP-AS2 HES1 ENSG00000214145 CPN2 ATP13A3 ENSG00000233058 TMEM44 ENSG00000229334 ACAP2 TNK2 ENSG00000224614 TFRC PIGX CEP19 DLG1 DLG1-AS1
AC128709.1 RUBCN FYTTD1 DRC9 LMLN ATP5ME MYL5 PCGF3-AS1 GAK TMEM175 FGFRL1 TACC3 TMEM129 NSD2 POLN HAUS3 ENSG00000290263 MXD4 ZFYVE28 CFAP99 FAM193A RGS12 LYAR ZBTB49 EVC
JAKMIP1 C4orf50 JAKMIP1-DT MRFAP1L2 LINC02482 MRFAP1L1 BLOC1S4 KIAA0232 TBC1D14 AC097382.3 GRPEL1 ABLIM2 ENSG00000290015 FBXL5 LAP3 ENSG00000289201 DHX15 ANAPC4 RELL1 PGM2 KLF3 ENSG00000231160 UGDH UGDH-AS1 COMMD8
LOC107986277 CHIC2 ENSG00000287534 CLOCK ENSG00000272969 CENPC GRSF1 CXCL2 ENSG00000289241 G3BP2 NAAA SCARB2 FAM47E SEC31A THAP9 THAP9-AS1 COQ2 ABRAXAS1 AFF1 C4orf36 FAM13A ATOH1 SMARCAD1 SMARCAD1-DT ENSG00000289532
METAP1 MTTP TRMT10A PPP3CA PPP3CA-DT SLC39A8 NFKB1 ENSG00000246560 PPA2 PAPSS1 CYP2U1-AS1 HADH SEC24B SEC24B-AS1 MCUB PLA2G12A GAR1 GAR1-DT ELOVL6 NEUROG2 HSPA4L JADE1 ELF2 ENSG00000145391 SCOC
ENSG00000196951 OTUD4 ENSG00000151611 TMEM184C ENSG00000251298 PRMT9 NR3C2 LRBA FBXW7 MIR4453HG MIR4453 TRIM2 PPID FNIP2 NAF1 MSMO1 CBR4 ENSG00000251445 CLCN3 SAP30-DT HPGD ENSG00000251584 WDR17 ING2 TRAPPC11
RWDD4 CENPU ENSG00000248925 PDCD6 PDCD6-AHRR EXOC3 ENSG00000221990 SLC9A3-OT1 ENSG00000225138 CEP72 ENSG00000249650 SLC12A7 CLPTM1L ENSG00000286388 ENSG00000279908 LPCAT1 MRPL36 MARCHF6 MARCHF6-DT ROPN1L ENSG00000250600 ANKRD33B DAP DAP-DT C5orf22
ZFR RICTOR ENSG00000289196 TTC33 PRKAA1 ENSG00000288911 ENSG00000177738 ANXA2R ANXA2R-AS1 PAIP1 NNT ENSG00000248092 PELO-AS1 MTREX DHX29 IL6ST IL6ST-DT LINC02057 ENSG00000288936 ZSWIM6 DIMT1 IPO11 SREK1IP1 CWC27 NLN
SGTB SREK1 AC025442.1 SLC30A5 CDK7 CCDC125 MRPS27 ANKRA2 UTP15 CERT1 POLK F2R ENSG00000225407 TBCA ARSB HOMER1 ATG10 POLR3G MBLAC2 AC123595.1 AC123595.2 ARRDC3-AS1 NR2F1 CAST CHD1
LOC100289230 MACIR FBXL17 ENSG00000286503 TMEM232 WDR36 AC008572.1 APC YTHDC2 TRIM36 CCDC112 TMED7 TMED7-TICAM2 COMMD10 ENSG00000271918 LOX PPIC ENSG00000249996 LMNB1 LMNB1-DT PRRC1 HINT1 RAPGEF6 P4HA2 SLC22A4
SLC22A5 MIR3936HG VDAC1 AC008608.2 CAMLG SMAD5 ENSG00000275646 FAM13B ENSG00000246323 ENSG00000120709 CDC25C CTNNA1 CTNNA1-AS1 MATR3 LOC124900193 EIF4EBP3 SRA1 HARS2 HARS1 PCDH1 SPRY4 LINC01844 RBM27 RBM27-POU4F3 TCERG1
GRPEL2 ENSG00000285736 PPARGC1B SLC26A2 ENSG00000254333 LOC100652758 G3BP1 ATOX1 FAXDC2 CNOT8 GEMIN5 RNF145 AC134043.2 PWWP2A PTTG1 HMMR NUDCD2 PANK3 RPL26L1 RPL26L1-AS1 ATP6V0E1 CPEB4 NSG2 CDHR2 RAB24
PRELID1 DDX41 FAM193B ENSG00000272459 HNRNPAB PHYKPL HNRNPH1 HMGB3P22 MGAT4B MRNIP MRNIP-DT TBC1D9B RASGEF1C AC008443.9 GMDS GMDS-DT WRNIP1 SERPINB1 RIPK1 BPHL TUBB2B AL136309.4 LYRM4-AS1 AL031123.5 RIOK1
CAGE1 SNRNP48 TXNDC5 SLC35B3 ENSG00000285219 TMEM14C SYCP2L TMEM170B HIVEP1 ENSG00000145979 ENSG00000289257 GFOD1 SIRT5 ENSG00000285639 AL353152.2 ENSG00000271888 JARID2 DTNBP1 FAM8A1 ENSG00000286885 NUP153 ENSG00000272269 C6orf62 LINC02828 GMNN
BTN3A2 HMGN4 ABT1 H2AC11 H2BC12 ENSG00000225173 LINC01623 TRIM27 PPP1R11 TRIM39 HCG18 ENSG00000270604 HLA-E PPP1R18 VARS2 HCG27 AL662844.4 MICB PRRC2A ENSG00000289375 APOM BAG6 CLIC1 MSH5 MSH5-SAPCD1
SNHG32 SNORD52 NEU1 EHMT2 RNF5 AGPAT1 MIR6833 PSMB9 TAP1 BRD2 PFDN6 WDR46 MIR6834 ZBTB22 SYNGAP1 LEMD2 GRM4 HMGA1 ENSG00000288879 SMIM29 SMIM29-AS1 ILRUN ILRUN-AS1 BLTP3A ANKS1A
ZNF76 FANCE TEAD3 FKBP5 KCTD20 PXT1 SRSF3 C6orf89 BTBD9 SAYSD1 NFYA FOXP4 FOXP4-AS1 BYSL MED20 ENSG00000288721 CCND3 MRPL2 KLC4 CUL9 ABCC10 XPO5 POLH MAD2L1BP GTPBP2
MRPS18A SCIRT TNFRSF21 TRAM2 TRAM2-AS1 CILK1 BEND6 ADGRB3 LMBRD1 EEF1A1 ENSG00000229862 HMGN3 HMGN3-AS1 TTK UBE3D RRAGD LYRM2 MDN1 BACH2 ENSG00000260271 NDUFAF4 POU3F2 PNISR ENSG00000228506 ASCC3
ENSG00000260000 LIN28B-AS1 ENSG00000290011 PRDM1 ATG5 SEC63 ZBTB24 ZBTB24-DT CDK19 NUS1 ENSG00000289372 MCM9 AL137009.1 FAM184A TBC1D32 SMPDL3A NCOA7 AHI1 AHI1-DT BCLAF1 LOC124901408 HECA VTA1 NMBR HIVEP2
PEX3 ADAT2 PLAGL1 HYMAI EPM2A AL023806.1 FBXO30 EPM2A-DT SHPRH SASH1 KATNA1 LRP11 RAET1E-AS1 RAET1K AKAP12 ZBTB2 DCPH1 RMND1 FBXO5 AL080276.2 SCAF8 SNX9 SYNJ2 SOD2 WTAP
PACRG PRKN QKI ENSG00000270419 MPC1 ENSG00000261420 RNASET2 MIR3939 WDR27 C6orf120 ENSG00000285733 PHF10 AL354892.1 AL354892.2 ERMARD DYNLT2 LINC00574 AL049612.1 FAM120B TBP PDCD2 FAM20C LOC105375118 DNAAF5 PRKAR1B
SUN1 GPR146 NUDT1 MRM2 ENSG00000286192 GNA12 SDK1 ENSG00000287541 ENSG00000235944 ENSG00000291099 USP42 CYTH3 KDELR2 ZDHHC4 ZNF316 ENSG00000290835 MIOS ENSG00000272894 TMEM106B ENSG00000271253 BZW2 SNHG26 MALSU1 TRA2A CYCS
CBX3 HNRNPA2B1 SCRN1 MTURN GGCT ENSG00000196295 GARS1 LSM5 RP9P FKBP9 MATCAP2 ANLN ENSG00000188185 C7orf25 STK17A POLM NUDCD3 DDX56 TMED4 AC004938.2 OGDH PURB AC004854.2 FIGNL1 ENSG00000290114
EGFR-AS1 ENSG00000280890 PSPH CCT6A LINC00174 LINC03011 RABGEF1 AC027644.3 TMEM248 ENSG00000291153 PMS2P4 BAZ1B BCL7B VPS37D GTF2IRD1 GTF2I HSPB1 LINC03009 RSBN1L APTR MAGI2-AS3 GNAI1 DMTF1 DMTF1-AS1 TMEM243
RUNDC3B DBF4 SLC25A40 AKAP9 VPS50 BHLHA15 BRI3 PTCD1 CPSF4 ZNF789 MCM7 AP4M1 STAG3 GPC2 PPP1R35 PPP1R35-AS1 AC092849.2 MOSPD3 POP7 SLC12A9 SLC12A9-AS1 SRRT PLOD3 FBXL13 ARMC10
DNAJC2 PSMC2 RINT1 EFCAB10 ATXN7L1 SYPL1 CTB-30L5.1 PRKAR2B HBP1 CBLL1 CBLL1-AS1 LAMB1 IMMP2L IFRD1 LOC128031837 ENSG00000288640 WASL WASL-DT ARF5 SND1 ENSG00000240790 IMPDH1 HILPDA HILPDA-AS1 ENSG00000273184
CALU CHCHD3 RNU6-92P SLC35B4 CNOT4 CREB3L2 ZC3HAV1 IFT56 LUC7L2 KDM7A KDM7A-DT SLC37A3 MRPS33 AGK AGK-DT EZH2 ENSG00000286171 AC073140.2 ZNF398 ZNF746 ZNF767P KRABD3 ATP6V0E2 ATP6V0E2-AS1 ACTR3C
LRRC61 ENSG00000188707 ABCB8 ABCF2 ABCF2-H2BK1 RHEB PRKAG2 GALNT11 Metazoa_SRP LINC01003 ACTR3B ENSG00000289146 PAXIP1 INSIG1 INSIG1-DT RBM33 RBM33-DT AC009403.2 LMBR1 UBE3C NCAPG2 PPP1R3B ENSG00000248538 ENSG00000253695 PINX1
ENSG00000269954 GATA4 ENSG00000255144 DLC1 PCM1 ASAH1 ENSG00000245281 ATP6V1B2 REEP4 LOC254896 ENSG00000284956 ENTPD4 BNIP3L SDAD1P1 CLU PBK LOC100130612 ELP3 ZNF395 FZD3 EXTL3 EXTL3-AS1 DUSP4 LEPROTL1 ENSG00000289334
GSR PPP2CB POFUT3 TTI2 SNORD13 BRF2 DDHD2 AC084024.4 TACC1 PLEKHA2 ENSG00000271938 ENSG00000289603 IKBKB IKBKB-DT VDAC3 RNF170 HOOK3 MIR4469 POMK TCEA1 NSMAF RAB2A ENSG00000251396 ASPH MIR4470
GGH MYBL1 VCPIP1 C8orf44-SGK3 SGK3 TRAM1 LACTB2-AS1 LACTB2 XKR9 ENSG00000285579 RDH10-AS1 UBE2W ENSG00000258677 ENSG00000286113 TMEM70 IMPA1 SNX16 LINC02235 E2F5 ENSG00000260493 RBIS RMDN1 RIPK2 PARAIL OSGIN2
NBN TMEM64 LOC124906712 CCNE2 MTDH AP002982.2 RPS23P1 OSR2 SLEAR ENSG00000253395 ENSG00000202360 ZNF706 LRP12 UTP23 MAL2 AC068228.3 ZHX1 FBXO32 SQLE SQLE-DT NSMCE2 WASHC5 PVT1 PHF20L1 NDRG1
KHDRBS3 AC040914.1 PTK2 PTP4A3 ASTILCS THEM6 LNCOC1 AC108002.1 ZFP41 ENSG00000264668 MINCR RHPN1 RHPN1-AS1 MAFA GFUS SCRIB CYC1 SHARPIN MAF1 HSF1 BOP1 VPS28 TONSL KIFC2 C8orf82
RPL8 MIR6850 ZNF7 COMMD5 ZNF250 C8orf33 RCL1 JAK2 RIC1 INCR1 NFIB CCDC171 FOCAD AL353732.1 ACO1 TZMP1 TOPORS ENSG00000288684 APTX DNAJA1 ENHO DNAJB5 DNAJB5-DT RUSC2 TPM2
GNE AL512604.3 EBLN3P ZCCHC7 LOC105376034 GRHPR ZBTB5 POLR1E TOMM5 ENSG00000256966 EXOSC3 SHB ENSG00000255872 ENSG00000180071 ENSG00000204860 TJP2 KLF9 ABHD17B C9orf85 ZFAND5 ENSG00000288865 CARNMT1 PSAT1 HNRNPK RMI1
CDK20 NFIL3 IARS1 ENSG00000289031 PTPDC1 ENSG00000158169 PTCH1 PRXL2C CTSV TDRD7 AL512590.3 XPA ANP32B ANKS6 AL359710.1 SLC44A1 FSD1L TMEM38B RAD23B PTBP3 KIAA1958 ENSG00000230185 RGS3 ATP6V1G1 TMEM268
MEGF9 FBXW2 B3GALT9 RAB14 TTLL11 RC3H2 RABGAP1 ENSG00000286718 STRBP DENND1A ENSG00000229582 ANGPTL2 SLC2A8 STXBP1 TTC16 PTRH1 CDK9 MIR3960 MIR2861 PIP5KL1 ENSG00000234771 PTGES2 PTGES2-DT BBLN ODF2
GLE1 PKN3 SH3GLB2 FNBP1 AL136141.1 LOC128092248 NUP214 POMT1 GTF3C4 DDX31 ADAMTSL2 BRD3 WDR5 ENSG00000273249 MRPS2 PIERCE1 KCNT1 GPSM1 SNAPC4 PMPCA ENTR1 TMEM141 ENSG00000272896 RABL6 AJM1
PHPT1 ENSG00000288873 EDF1 TRAF2 MIR4479 FBXW5 C8G MAN1B1 MAN1B1-DT BX255925.4 BX255925.1 NRARP NSMF ARRDC1 ENSG00000283411 PLCXD1 PPP2R3B AL732314.6 ENSG00000169093 RAB9A GEMIN8 AP1S2 TXLNG SCML1 SCML2
CDKL5 MAP7D2 PRDX4 SAT1 SAT1-DT LOC127933115 KLHL15 PDK3 GK KDM6A ZNF41 ENSG00000196741 SUV39H1 HDAC6 PIM2 PRICKLE3 SYP CLCN5 KANTR AL591212.1 HUWE1 GNL3L APEX2 VCF2 SPIN2B
AL022157.1 AMER1 AL356317.2 YIPF6 ENSG00000289038 TAF1 CHIC1 MAP2K4P1 UPRT CHM CSTF2 TIMM8A ARMCX3 MORF4L2 ENSG00000231154 NXT2 ALG13 LINC01285 NKRF ENSG00000289864 SEPTIN6 CUL4B XIAP AIFM1 AL139234.1
RAP2C PHF6 EOLA1 ENSG00000241489 EOLA1-DT TMEM185A MTM1 VMA21 AF274853.1 NSDHL CETN2 ENSG00000063587 BCAP31 IDH3G SSR4 RENBP HCFC1 TMEM187 EMD RPL10 AC245140.2 DNASE1L1 TAFAZZIN G6PD FUNDC2
CMC4 BRCC3 MTCP1 AL645608.2 SAMD11 NOC2L PERM1 VWA1 LINC01770 NADK FAAP20 SKI MORN1 RER1 PRXL2B ENSG00000287828 SMIM1 CEP104 DFFB ICMT-DT ICMT HES2 ESPN PHF13 PARK7
ERRFI1 ENSG00000238290 ENSG00000227634 GPR157 MIR34AHG LNCTAM34A PIK3CD-AS2 C1orf167 MIIP TNFRSF8 DHRS3 EFHD2 LOC124903852 AGMAT DDI2 SPEN SPEN-AS1 CLCNKB FBXO42 ENSG00000186301 CROCCP2 BX284668.6 ENSG00000290122 ATP13A2 ENSG00000288636
SDHB RCC2 ENSG00000290096 IFFO2 OTUD3 LINC02596 ENSG00000283234 C1QC EPHB2 ELOA PNRC2 SYF2 AL031432.4 RSRP1 AL031432.3 MAN1C1 ARID1A AL512408.1 ENSG00000290006 GPR3 LOC105376892 PPP1R8 ENSG00000286433 XKR8 AL512288.1
EYA3 ATP5IF1 ENSG00000290123 ENSG00000229388 AL360012.1 RNU11 SDC3 RN7SL371P ENSG00000284543 AL354919.2 TMEM39B AL445248.1 IQCC ENSG00000224066 EIF3I TMEM234 MARCKSL1 NHSL3 HPCA ENSG00000278966 TRIM62 CLSPN GNL2 AL513220.1 MTF1
ENSG00000230955 BMP8B LOC101929536 NFYC ENSG00000272145 KCNQ4 CTPS1 KDM4A ENSG00000284989 ZSWIM5 AKR1A1 NASP ENSG00000289407 GPBP1L1 POMGNT1 MKNK1 CMPK1 OSBPL9 NRDC BTF3L4 DHCR24 ENSG00000233203 AC096536.2 LOC101926907 ENSG00000290013
AC093424.1 TM2D1 MIR6068 ALG6 PGM1 LINC01359 ENSG00000288804 AK4 MIER1 SLC35D1 TTLL7 PRKACB ENSG00000271576 ENSG00000225446 LINC02609 ZNF644 BCAR3 MIR760 AL049796.1 SLC44A3-AS1 TLCD4 ENSG00000288810 RNPC3 RNPC3-DT PRMT6
SLC25A24 AL359258.2 ENSG00000280186 EEIG2 WDR47 ATXN7L2 CYB561D1 AMPD2 CSF1 LRIG2 LRIG2-DT BCAS2 ATP1A1-AS1 LIX1L AC243547.2 RNVU1-21 MIR5087 BOLA1 RPRD2 FALEC ENSA LOC112268239 CDC42SE1 CGN S100A10
AL450992.1 S100A16 S100A1 S100A13 SNAPIN EFNA1 THBS3 MTX1 MSTO1 GON4L SYT11 LOC124904686 RIT1 TSACC CCT3 LRRC71 IFI16 DCAF8 DCAF8-DT PFDN2 NIT1 UFC1 DUSP12 UCK2 TMCO1
FAM78B ENSG00000272205 AL359962.3 MPC2 DCAF6 TIPRL ATP1B1 FMO4 SUCO AXDND1 IER5 ENSG00000289589 LAMC1 RNF2 GLRX2 CAMSAP2 NAV1 RNPEP ARL8A ADIPOR1 BTG2 BTG2-DT GOLT1A PLEKHA6 PIK3C2B
RASSF5 CR2 CD46 LAMB3 LINC00467 ENSG00000287033 KCTD3 LYPLAL1 LYPLAL1-DT MTARC2 ENSG00000227925 PYCR2 ENSG00000255835 LEFTY2 H3-3A CDC42BPA WNT9A IBA57-DT LOC124904535 H2AC25 H2BC26 RNF187 ENSG00000279306 NUP133 ENSG00000223635
ABCB10 COG2 TTC13 ARV1 DISC1 MAP3K21 LINC01132 ENSG00000258082 LINC01348 AL732292.2 ENSG00000229291 ACTN2 RGS7 LOC124904601 FH ADSS2 TFB2M CNST SCCPDH ZNF672 DIP2C-AS1 LARP4B IDI1 WDR37 PFKP
NET1 UPF2 SUV39H2 ENSG00000272853 PTER TRDMT1 STAM STAM-DT PRTFDC1 AL512598.1 ENSG00000285859 SVIL ENSG00000288874 MAP3K8 ENSG00000289874 ZNF438 CCDC7 ENSG00000286409 NRP1 PARD3 ENSG00000226386 CCNY ENSG00000271335 ZNF37BP ENSG00000237590
C10orf53 IPMK TFAM FAM13C ARID5B RTKN2 EGR2 TET1 HK1 FAM241B TYSND1 LRRC20 ENSG00000289592 DNAJC9 DNAJC9-AS1 ENSG00000288559 MRPS16 ENSG00000227540 SYNPO2L-AS1 POFUT4 ENSG00000279689 ZSWIM8 POLR3A ZMIZ1-AS1 AL133481.1
TSPAN14 WAPL WAPL-DT ENSG00000271880 ENSG00000272734 AL136982.7 MINPP1 ENSG00000286445 LIPA IFIT5 SLC35G1 HOGA1 ENSG00000249967 MARVELD1 SLC25A28 ENSG00000260475 ENTPD7 AL133353.1 DNMBP MRPL43 TWNK SFXN3 BTRC FBXW4 AC010789.2
GSTO1 MIR4482 DUSP5 GPAM TCF7L2 CASP7 NHLRC2 DCLRE1A ABLIM1 ATRNL1 SHTN1 AC023283.1 GRK5 RGS10 TIAL1 ATE1 ENSG00000226864 FAM24B C10orf88B AL731577.2 ENSG00000289280 BCCIP UROS GLRX3 PPP2R2D
ENSG00000235010 PWWP2B ENSG00000226900 PGGHG IFITM3 AC136475.5 PKP3 PTDSS2 HRAS PANO1 CD151 AP006621.1 CHID1 CD81 PHLDA2 AC108448.1 RRM1 HBD ENSG00000229988 ENSG00000290652 TRIM22 ARFIP2 TIMM10B ENSG00000283977 TPP1
AC091564.6 DCHS1 STK33 IPO7 SBF2 ENSG00000254554 AMPD3 ENSG00000289919 GALNT18 BMAL1 ENSG00000290083 RRAS2 HTATIP2 CCDC34 RCN1 EIF3M CSTF3 CSTF3-DT ENSG00000289526 RAG1 TRAF6 ENSG00000280331 TTC17 AC087276.2 DGKZ
DDB2 YPEL4 FAM111B ENSG00000289635 FAM111A LINC02739 PATL1 PTGDR2 PRPF19 ENSG00000257052 TMEM109 TMEM109-DT VWCE TKFC DDB1 LRRC10B MIR4488 SYT7 MYRF MIR1908 RPS2P37 ROM1 EML3 INTS5 NXF1
WDR74 RNU2-2 SNHG1 SNORD25 SNORD26 ATL3 COX8A ENSG00000256100 VEGFB AP001453.1 CATSPERZ AP005273.1 MAJIN TALAM1 LTBP3 ENSG00000290026 PCNX3 PACS1 AP006287.2 KLC2 LOC124902694 ENSG00000254762 YIF1A B4GAT1 B4GAT1-DT
PELI3 DPP3 ENSG00000255517 ZDHHC24 RBM14 RBM14-RBM4 SYT12 KDM2A ANKRD13D RPS6KB2 ALDH3B1 NDUFS8 GLTC1 CHKA ENSG00000255236 KMT5B CCND1 FADD SHANK2 ARHGEF17-AS1 RELT FAM168A RNF169 TPBGL SERPINH1
LINC02757 LRRC32 CAPN5 AQP11 ALG8 KCTD21-AS1 NARS2 RAB30 RAB30-DT TMEM126A EED ENSG00000288809 TMEM135 CTSC LOC101929174 MRE11 ANKRD49 CEP57 ARHGAP42 ARHGAP42-AS1 MSANTD4 EXPH5 RDX SIK2 DLAT
LINC02762 BUD13 BUD13-DT AP000757.2 IL10RA BCL9L MIR4492 SLC37A4 C2CD2L OAF ARHGEF12 AP000926.2 LOC124900305 SLC37A2 EI24 GSEC ETS1 MIR6090 SNX19 ENSG00000224795 AC007406.1 NINJ2 NINJ2-AS1 PARP11 ENSG00000242444
PLEKHG6 SCNN1A NCAPD2 MRPL51 ENSG00000255966 ENO2 LPCAT3 FOXJ2 RIMKLB LOC105369728 ENSG00000291107 CLEC2B KLRK1-AS1 YBX3 MANSC1 DDX47 ENSG00000255921 IRAG2 ITPR2 LINC00941 SINHCAF AMN1 AMN1-AS1 AC087588.3 YARS2
KIF21A PRICKLE1 VDR PFKM CACNB3 WNT10B KMT2D DHH-AS1 SPATS2 BCDIN3D ASIC1 CSRNP2 DAZAP2 ENSG00000257389 ENSG00000241146 TNS2 TNS2-AS1 IGFBP6 RARG SLC61A1 ESPL1 AAAS SP1 DNAJC14 TMEM198B
CDK2 PMEL AC025162.1 ERBB3 PA2G4 AC034102.7 SMARCC2 AC073896.4 NABP2 COQ10A PAN2 GLS2 ENSG00000285528 NACA LOC124902947 LOC128125814 OS9 MARCHF9 ENSG00000257953 SLC16A7 PPM1H DPY19L2 XPOT RASSF3 CCT2
